Gene list: PMC4909395-elife-13964-supp1.xlsx-Sheet1-Supplementary File 1 shRNA Screen Hits Selective To ERG-positive Prostate Cancer ERG
Species: Homo sapiens
Database: Enrichr library Rummagene transcription factors
Study: PMC4909395
Set type: gene sets mined from supplementary tables of open-access papers
Resource: https://rummagene.com/

Genes (644):
HACE1, CDYL2, PRDM9, MCRS1, ADARB1, CHAF1A, CTCFL, PHC1, CECR2, DIMT1, SMARCAD1, SMNDC1, MTA1, MBD3L2B, SERPINE1, PRDM1, HUWE1, SIRT6, SETD1A, CHD8, PRMT1, HR, RNF31, PRDM4, RBBP4,
KAT6A, L3MBTL1, KDM2B, PSMA3, ARID2, FLT3, NFKB1, CHD4, CHD7, BRMS1L, NELFA, PRDM15, ATAD2B, AREL1, MRM2, TDRD7, BTD, TBX21, PRMT7, AIRE, CBX5, HERC4, PRDM7, ASXL3, ING1,
HDAC3, SMAD2, SMYD5, PHF3, FMR1, UCHL5, HDGF, KDM3A, NEDD4, CENPW, FOXC2, RCOR3, UTY, JMJD1C, SMARCD3, IRF4, KDM5D, MBD3, PRDM14, SETDB2, STK4, KAT2B, PRDM6, FBXO11, HECW1,
NRIP1, MACROH2A1, HLTF, SMAD7, ASXL1, EZH1, BRD8, HECTD2, SFMBT1, WWP1, KDM8, SIRT5, UBE2E1, SETD4, ACTR5, BMP4, TNFRSF1A, TET3, TDRD1, KMT5C, SMARCA4, HECTD3, METTL3, GPR132, HMGB1,
BRD7, PHF2, EWSR1, KDM4E, PRKDC, TET2, UBE3A, SSRP1, BRD9, BAZ2A, SUPT16H, MBTD1, PHC3, ARID4B, PRDM13, ACVR1, PHF21A, ACVRL1, BAZ2B, EHMT2, TFPT, BAZ1B, METTL14, TDRD9, HERC1,
HDGFL1, SMARCA2, ACTA2, BRD3, SCMH1, SUV39H2, H2AZ1, NFKB2, PSIP1, TCF4, BRD2, UBE3B, ARID5B, NSD2, RUNX1, ASF1A, HENMT1, TYW5, NCOA3, SCML2, MORF4L1, ZMYND8, MXI1, TDRKH, RAG2,
CBX7, RAC1, CEBPA, L3MBTL2, EIF4A1, MPHOSPH8, SAP130, FTO, MECOM, TRIM24, ARID4A, EED, UBR7, TCF19, SMARCAL1, HMGB3, SETD3, DNAJC1, KDM4A, BRPF3, PCGF5, CHD6, MBD3L4, CBX8, NOG,
HDAC9, TELO2, ARID1B, ARID3A, MYD88, PWWP2B, CBX2, HDGFL2, MTF2, PRMT5, KMT5A, REL, SETD7, CDH1, SIRT2, SRCAP, H1-5, SMYD2, METTL2B, NR4A3, PCGF6, TRRAP, HCFC1, CARM1, SMAD1,
SNAPC4, SAP30, RNMT, CBX6, SIRT3, SMAD3, GLYR1, INO80, BCDIN3D, BRPF1, PRMT9, ARID3B, HERC3, COMMD3-BMI1, SETD5, PBRM1, PIM1, MEPCE, MYSM1, MLLT6, MBD5, IRF3, PHF7, NR1H2, TERT,
VIM, SETD6, PTEN, RAI1, HAT1, MBD6, RB1, CHD2, SUDS3, TDRD5, HMGB4, HDAC5, RIOX1, FLI1, SIN3A, TNFAIP3, SOST, H1-2, UHRF1, RIGI, NFRKB, KMT2A, CHD3, KDM6A, UHRF2,
BAZ1A, SMURF1, NAB2, HMGA2, FTSJ3, FOXP3, IDH2, HMGN3, PHF5A, AICDA, ZEB2, CBX3, PHC2, TDRD12, BRWD3, SIRT1, POLR2A, ASXL2, HMGN1, KDM4C, STK31, CDK9, METTL1, MBD1, CDK1,
KDM4F, RORA, IRF5, MTOR, BMPR1B, CDH2, ARID1A, KDM1B, RPS6KA5, PRDM10, UBE3C, SMARCB1, ZCWPW1, CHD5, ID2, SMARCA1, ADAM23, TET1, PHRF1, NCOA4, CTBP2, CHD9, PRMT3, TP53, TERF1,
PYGO1, TCF3, H1-1, TDRD3, SMN2, BRCA1, BMP2, TAF1, DNMT3B, TWIST2, IKZF2, EZH2, ATR, KDM2A, TERF2IP, NSD1, BCL6, HDAC4, PHF14, RNF20, DPF3, EGFR, ZCWPW2, KAT6B, CLOCK,
RBBP7, BRD4, JMJD6, RUVBL2, PRDM8, KAT8, SAP30L, MSH6, CHD1, A1CF, HMGN2, HDAC1, ZZZ3, RCOR2, NCOA1, SMURF2, MTA2, BMI1, BMPR1A, FN1, DNAJC2, PCGF2, RNF2, SETD2, SRM,
SETDB1, NR4A2, PRMT8, PHF10, ING5, CEBPB, SHPRH, JADE2, SETMAR, HDAC6, MBD4, CHAF1B, PHIP, PARP8, LBR, CMTR1, GATA1, STAT3, HASPIN, METTL2A, TP53BP1, JADE3, ZEB1, KLF8, TERF2,
DOT1L, ING3, RLIM, ELP3, RING1, INO80B, NR2C2, DICER1, TRIM28, H1-4, PRDM16, SMARCC1, AR, EP300, CTBP1, ARID3C, ASF1B, PELP1, PRDM12, TICAM1, SP140L, CSNK2A1, DNMT1, SMARCA5, ITCH,
BRWD1, KDM5C, RSF1, KDM3B, HDAC2, KAT2A, PHF23, TRIM33, JMJD8, H1-3, MYBL2, INO80E, ADAR, HDAC8, NAMPT, DMAP1, SGF29, SMARCD1, SND1, RNF40, MBD3L5, RORC, CTNNB1, ING4, KAT5,
RPH3A, INO80D, CEBPG, PHF8, PHF1, AKAP1, KDM1A, INO80C, HECTD4, H2AX, PHF11, HMGA1, TGFBR1, CENPA, SP110, HMGN5, ID1, LEFTY1, DIDO1, KRAS, H1-6, SNAI2, PHF21B, FBXO10, ACTL6A,
PYGO2, ZGPAT, ZMYND11, RIOX2, SETBP1, IRF7, SUV39H1, ARID5A, HMG20B, NRAS, HDGFL3, CTCF, CDYL, MBD3L2, PARP4, PHF20L1, YEATS4, TOPORS, TADA2B, PHF19, RELA, XBP1, SMARCD2, MST1, SUZ12,
TERB1, ING2, TRDMT1, ACVR1B, PRMT2, BRMS1, TRIM66, STAT4, DPF1, MYB, HSPBAP1, BRDT, ACVR2A, NR1H3, PRDM11, TRIP12, SIRT4, P2RY6, SMAD4, PARP3, TWIST1, ACVR2B, AURKB, SNAP29, KDM4D,
HECTD1, NSD3, ATAD2, L3MBTL4, SNAI1, JADE1, BRD1, SMAD6, EHMT1, PRMT6, TAF1L, RPS6KA4, MAF, KDM7A, MYCL, PARP2, IKZF4, STAT1, SMYD3, FXR2, IDH1, MBD3L3, ATRX, PHF12, DMTF1,
KMT2C, HERC2, HECW2, ACTR8, MYCN, NCOA5, BPTF, JARID2, JMJD7, PHF13, RBBP5, CREBBP, L3MBTL3, ASH2L, HELLS, ATF2, VPS72, KDM4B, RELB, HRAS, EP400, RUVBL1, HMGB2, NCOR2, HDAC7,
CBX4, CDC42, SETD1B, NCOA6, CSNK2A3, EPC1, JAK2, KDM5B, EIF4E, SIRT7, DCAF1, PHF6, PCGF1, DPF2, RIPK2, LRP11, MST1L, TAF3, PWWP2A, NCOA2, MTAP, MYCLP1, DNMT3A, KDM6B, OGT,
ATAT1, CBX1, MBD2, CHRAC1, RCOR1, SMYD1, PRDM2, ACTL6B, ACTR6, SMN1, PARP1, KAT7, PHF20, INTS12, SFMBT2, TDRD6, MBD3L1, RNF17, WDR5, REST, CSNK1A1, NSUN2, SMAD5, SFPQ, TMLHE,
SP140, MYBL1, KMT5B, HIF1AN, SP100, ESR1, PRDM5, GSC, SMARCE1, NR4A1, GTF3C4, BRD10, FST, SOX9, KDM5A, NCOR1, DNMT3L, MAVS, TGFBR2, SPEN, HERC6, SMARCC2, HDAC11, G2E3, PLK1,
CXXC1, BMPR2, TRADD, KMT2E, JMJD4, ATF3, TADA2A, NEDD4L, ASH1L, HDAC10, SMYD4, SMAD9, MLLT10, TGS1, CHRD, BRAF, DROSHA, GATA3, TGFB1
